microRNA set: CCDC8
Species: Homo sapiens
Database: miEAA, NPInter mature

microRNAs (10):
hsa-miR-4284, hsa-miR-599, hsa-miR-147a, hsa-miR-16-1-3p, hsa-miR-4289, hsa-miR-129-2-3p, hsa-miR-496, hsa-miR-187-3p, hsa-miR-222-3p, hsa-miR-296-3p
